Organism: Mus musculus
Source: Gene Ontology annotations
Aspect: biological process
Evidence codes: IEA electronic annotation; ISO sequence orthology

Genes annotated directly (1):
- Shmt1 (serine hydroxymethyltransferase 1 (soluble)): involved in, IEA; ISO

GO term: cellular response to tetrahydrofolate
Any process that results in a change in state or activity of a cell (in terms of movement, secretion, enzyme production, gene expression, etc.) as a result of a tetrahydrofolate stimulus.
Identifier: GO:1904482
Parent terms: is a cellular response to nitrogen compound; is a cellular response to oxygen-containing compound; is a response to tetrahydrofolate
